# double-stranded DNA binding

Organism: Saccharomyces cerevisiae S288C
Source: Gene Ontology annotations
Aspect: molecular function
Evidence codes: IBA biological aspect of ancestor; IDA direct assay; IEA electronic annotation; IMP mutant phenotype; IPI physical interaction; ISS sequence or structural similarity; NAS non-traceable author statement

Binding to double-stranded DNA.

Genes annotated directly (39):
- ACO1 (aconitate hydratase ACO1): enables, IDA PMID:17698960
- DMC1 (recombinase DMC1): enables, IDA PMID:11551925; ISS; IBA
- DPB2 (DNA polymerase epsilon noncatalytic subunit): contributes to, IDA PMID:14622139; IDA PMID:16916794
- DPB3 (DNA polymerase epsilon noncatalytic subunit): contributes to, IDA PMID:14622139; IDA PMID:16916794
- DPB4 (DNA polymerase epsilon noncatalytic subunit): contributes to, IDA PMID:14622139; IDA PMID:16916794
- FLP1: enables, IDA PMID:2427927
- HMO1 (Hmo1p): enables, IDA PMID:15507436; IDA PMID:16533046
- HOP2 (Hop2p): enables, IDA PMID:15249670; IBA
- ILV5 (ketol-acid reductoisomerase): enables, IDA PMID:18023287
- LAP3 (bleomycin hydrolase): enables, IDA PMID:9584198
- LRP1 (Lrp1p): enables, IDA PMID:17704127
- MCM10 (Mcm10p): enables, IDA PMID:19605346; IEA
- MND1 (Mnd1p): enables, IDA PMID:15249670; IEA; IBA
- MSH4 (MutS family protein MSH4): contributes to, IDA PMID:30467025; IBA
- MSH5 (MutS family protein MSH5): contributes to, IDA PMID:30467025; IBA
- NFI1 (SUMO ligase NFI1): enables, IDA PMID:23122649; IMP PMID:23122649
- PMS1 (ATP-binding mismatch repair protein): contributes to, IDA PMID:11575920
- POL2 (DNA polymerase epsilon catalytic subunit): contributes to, IDA PMID:16916794 | enables, IDA PMID:14622139
- RAD17 (Rad17p): enables, IDA PMID:12604797; IEA
- RAD50 (MRX complex DNA-binding subunit): enables, IMP PMID:26896444; IDA PMID:8367302
- RAD51 (recombinase RAD51): enables, IDA PMID:32083180; IMP PMID:32083180; IEA; IBA
- RAD9 (chromatin-binding protein RAD9): enables, IDA PMID:17726056
- RDH54 (DNA-dependent ATPase RDH54): enables, IDA PMID:16831867; IMP PMID:16831867
- RFA1 (replication factor A subunit protein RFA1): enables, IDA PMID:7761422
- RFA2 (Rfa2p): enables, IDA PMID:7761422
- RFA3 (Rfa3p): enables, IDA PMID:7761422
- ROX1 (Rox1p): enables, IEA
- RTT106 (Rtt106p): enables, IDA PMID:20007951; IMP PMID:20007951
- SAE2 (ssDNA endodeoxyribonuclease SAE2): enables, IDA PMID:18042458; IMP PMID:18042458
- SIR3 (chromatin-silencing protein SIR3): enables, IDA PMID:19099415
- SIR4 (chromatin-silencing protein SIR4): enables, IDA PMID:19217406; IDA PMID:22654676; IMP PMID:22654676
- SIZ1 (SUMO ligase SIZ1): enables, IDA PMID:18701921
- SMC1 (cohesin subunit SMC1): enables, IDA PMID:9727028
- SMC2 (condensin subunit SMC2): enables, IDA PMID:9727028
- TFB2 (TFIIH/NER complex subunit TFB2): enables, IDA PMID:19897425
- THO1 (Tho1p): enables, IDA PMID:16738307
- THP1 (Thp1p): enables, IDA PMID:12702719; IEA; IBA
- TPP1 (polynucleotide 3'-phosphatase): enables, IDA PMID:15222769
- YJR084W (uncharacterized protein): enables, IEA; IBA

Genes annotated directly: enables, IBA (4):
HHO1, RAD57, SMC3, TDP1

Genes annotated directly: contributes to, IBA (6):
MSH1, MSH2, MSH3, MSH6, YKU70, YKU80

Complexes and other annotated entities (10):
- DNA polymerase delta complex: enables, IPI PMID:31582849
- MRX double-strand break repair complex: enables, IPI PMID:27746018
- Shu complex: enables, IPI PMID:22749910
- Nucleotide excision repair factor 4 complex: enables, IPI PMID:18996839
- SWI/SNF chromatin remodelling complex: enables, IDA PMID:11163188
- DNA replication factor C complex, RAD24 variant: enables, IDA PMID:12604797
- Slx5-Slx8 SUMO-targeted ubiquitin ligase (STUbL) complex: enables, IPI PMID:17020915
- HOP2-MND1 recombination assembly factor complex: enables, IDA PMID:15249670
- Kinetochore CCAN complex: enables, NAS PMID:32976599
- DNA polymerase epsilon complex: enables, IPI PMID:16369485

Further genes annotated to more specific terms (239):
HAP5, YAR1, MIG1, CBF2, PDC2, DIA2, MSN2, ERT1, MET4, GAL4, HAP2, NHP10, PAH1, TEC1, RPO41, FHL1, CRZ1, RIF1, ECM22, STB3, SFL1, GCR1, SRL3, TBF1, CAM1,
SPT15, PIF1, BMH2, CAD1, SNF6, MIF2, INO4, VHR1, REB1, RAP1, SKP1, GCN4, AFT1, SKO1, SKN7, TOF2, MLP1, HAP1, NET1, SSN8, YOX1, RRN6, ADF1, PDR8, CNN1,
YRR1, TDA9, YAP5, SMP1, RRN10, XBP1, TFC7, BRE2, TOS8, TFC8, USV1, WHI5, ORC6, YAP1, POL1, INO2, HSP60, FZF1, RRN7, ORC5, NCB2, PUT3, MGA1, AZF1, GAT2,
MLH1, RTG3, ADR1, UME6, SIR2, PGD1, ASH1, RDS2, ADK1, YAP3, STP2, PIP2, UAF30, BRF1, BUR6, CBF1, TAF2, MCM7, ORC1, MCM4, TOA2, FLO8, MATALPHA2, YAP7, SUM1,
SDD4, PHO2, CSM2, SPT4, CLF1, SIP4, MAC1, SEF1, OAF1, BDF1, MBP1, TFC1, SWI5, YGR067C, POL5, HMS1, CEP3, UGA3, HMRA2, HMLALPHA2, SLD2, PUL4, MET32, UPC2, CDC6,
ARR1, GAT1, ABF1, CUP2, MCM2, TRI1, SEN1, RFX1, CIN5, GSM1, CHD1, MED4, ACA1, MIG2, ADE12, MIG3, MET31, RAD53, LYS14, SIF2, ZNF1, ACE2, SRB4, MOT3, TFC6,
BAS1, XRS2, HOT1, WIP1, SRB5, MLH2, TFC3, LEU3, MET28, BDF2, DST1, ISW1, RRN11, BRE1, SWI6, HCM1, CUP9, HTZ1, RPN4, ORC2, MCM1, BDP1, RRM3, HAA1, CSE4,
MLH3, HAP3, MED8, HNT3, CDC53, CAT8, AFT2, NSI1, RGM1, MCM3, ARG80, MCM6, NRG2, ZAP1, TAH11, THI2, FKH2, MCM5, BMH1, YHP1, HMS2, FAP1, TYE7, CST6, ORC3,
GZF3, PZF1, ISW2, RGT1, GLN3, MSN1, SWI1, HSF1, SWI4, GIS1, RRN5, TFC4, RRN3, EUC1, STP1, NPL3, CDC45, DAL80, MSN4, TOD6, CYC8, FKH1, DBF4, COM2, MRE11,
CDC5, YAP6, FOB1, IXR1, ORC4, PDR3, SNF2, RLM1, FPT1, POG1, TOA1, RSF2, NRG1, RME1

Identifier: GO:0003690
Synonyms: dsDNA binding
Parent terms: is a DNA binding
Child terms with annotated genes: double-stranded telomeric DNA binding (6); mismatched DNA binding (12); supercoiled DNA binding (1); DNA-DNA tethering activity (1); sequence-specific double-stranded DNA binding (235)
